Organism: Schizosaccharomyces pombe
Source: PomBase single-locus phenotype annotations

Genes whose perturbation gives this phenotype (1):
- pyk1 (pyruvate kinase): pyk1-T343A (amino_acid_mutation, Not assayed or wild type, cell growth assay) PMID:32319721

Phenotype: increased cell population growth rate on sucrose carbon source
A cell population phenotype in which a cell population in the vegetative growth phase of the life cycle grows at a faster rate than normal in a medium containing sucrose as the carbon source.
Identifier: FYPO:0007371
Synonyms: fast cell population growth on sucrose carbon source; increased vegetative cell population growth rate on sucrose carbon source
Parent terms: is a increased cell population growth rate; is a increased cell population growth on sucrose carbon source
